Organism: Homo sapiens
Source: ChEA3 tissue library, adipose
Content: genes co-expressed with the factor in samples of this tissue

Co-expressed genes (300):
MAPK6, PPAT, COA7, IBTK, SELENOI, ZNF35, GFPT1, G3BP1, MRPS30, ZBED4, NCR3LG1, TASOR2, DCAF13, UTP20, CARNMT1, TP53RK, SFXN1, ABCE1, DDX31, PDCD11, AL109923.1, BZW1P2, SYDE2, RBM12, ASCC3,
POLR1B, MIB1, IARS1, ADAMTS12, NSFP1, RP11-598P20.3, SPTY2D1, AP4E1, OTULIN, GTPBP4, CENPL, NANP, DHX8, LARS2, TMX2P1, SEC23A, VANGL1, AEN, TMPPE, USP46, INTS13, URB1, MTAP, KDM1A, POLR3A,
ST3GAL1, HYCC1, ZNF280C, ZNF772, CDK6, POLR3B, CCDC138, FANCB, RLIM, RAP1GDS1, PIGN, KLHL11, ULBP3, USP32, TTI1, TNPO3, XPO5, FAF2, NUP35, YARS2, GZF1, WDR12, ANAPC1, POLR1A, GTF3C4,
NF2, TNPO1, PHTF1, DPY19L1, ZNF749, CTH, UGGT1, HEATR6, SSR1, HECTD1, AMER1, PAFAH1B2, GXYLT2, KLHL18, KBTBD6, SSR3, PANX1, NAA15, TARS1, NUP155, HEATR1, SMIM13, PRORP, GALK2, WDR3,
PRMT3, MFAP3, ADAM17, KIAA1586, FSBP, TSR1, DNAH14, SLC31A1, TRIM37, EXOSC3, STYX, TGS1, UBE3D, NOC3L, ZNF229, ZYG11B, UBE3C, CAPRIN1, GEMIN5, ZBTB24, FERMT1, CCDC134, SLC35B4, EMC1, MCTS2,
PCDHGA1, IPO7, SLC16A1, POLH, PDE12, TAF2, PTPRK, ZKSCAN5, METAP1, NBAS, SMG8, DNAJC16, SPRTN, TMEFF1, POPDC3, VMA21, RANBP17, URB2, ZNF286A, FASTKD5, PDSS1, B3GALNT2, ARFGEF2, PTPN13, AARS2,
FERRY3, FBXO22, SAMD15, MTFR1, PRKCE, LINC02693, RIMOC1, SLC25A15, SOWAHC, ZNF132, ZC3HAV1L, LRBA, PUM3, HLCS, ZNF81, RBMXL1, CCT2, DCBLD1, CAND1, OGFOD1, MRPL19, UBASH3B, XPR1, POLR3D, LARS1,
NLN, EXOC8, EPRS1, FAM151B, CLTC, FARP2, CACUL1, ZRANB3, GAPVD1, GNL3L, TMEM33, FOCAD, DNM1P47, ENOX1, RP11-463D19.2, PPEF2, PCDHGA11, AMBRA1, UCK2, ENC1, CLTCL1, RPP40, RARS1, ZNF124, RP11-613M10.8,
ELOVL4, ANKRD13C, NAA25, AFG3L2, ZSCAN23, SLC9A6, ATP13A3, POP1, MARS2, PCDHGB8P, HAS2, ABCF2, ADGRF3, ZNF485, GTPBP8, XPNPEP1, LRRC59, C5orf22, PTPDC1, USP38, AKAP5, AP3B2, FBXO45, ZNF17, ZNF8-ERVK3-1,
DSEL, PLA2G10, PRKD3, FBXO46, GTF2H3, TBCCD1, ZW10, LRRC58, SLC39A9, USP45, CEP76, ZNF484, VAX2, ZNF543, DIP2B, DCTN4, PANK1, ABCA1, CYP51A1, ZBED6, TOR1AIP2, EEF1A1P3, AREL1, RP11-345J4.5, UTP25,
BCAR3, RPS3AP44, VTI1A, PTCD2, TEX10, RHNO1, UHMK1, SFXN5, KDM5B, ZNF79, MAK16, HARBI1, FAM216A, EDEM3, RPUSD2, ENTPD7, TRIM32, SRFBP1, AL513412.1, EEF1A1P22, NIP7, MTMR9, ZNF644, ATRN, COPB1,
BRIP1, ALDH1B1, GNE, MINAR1, DNAI3, REST, SF3B3, GLIS3, MAP1A, FBXO30, YARS1, RND3, TDG, GATC, TNFRSF10B, YME1L1, DBF4, ZNF563, HACD1, SLC2A6, DDX20, EVC, MPHOSPH9, HMGXB3, SEC24A

Transcription factor: ZNF697 (zinc finger protein 697)
